peptide-methionine (S)-S-oxide reductase activity (GO:0008113)
Mus musculus, miEAA, GO Annotations indirect mature

microRNAs (1):
mmu-let-7b-5p
